Parkinson's disease 1
Caenorhabditis elegans, Alliance of Genome Resources disease annotations

A late onset Parkinson's disease that has material basis in mutation in the SNCA gene, which encodes alpha-synuclein, on chromosome 4q22.1.

Identifier: DOID:0060367
Synonyms: atypical Parkinson's disease; atypical Parkinson disease; autosomal dominant Parkinson's disease; autosomal dominant Parkinson's disease 1; autosomal dominant Parkinson's disease 1, Lewy body; autosomal dominant Parkinson disease
Parent terms: is a autosomal dominant disease; is a late onset Parkinson's disease
Evidence codes: IEA electronic annotation

Associated genes (4):
- faah-1 (Fatty acid amide hydrolase 1): implicated via orthology, IEA based on CG7900 (Dme)
- faah-4 (Monoglyceride lipase faah-4): implicated via orthology, IEA based on CG7900 (Dme)
- faah-5 (Amidase domain-containing protein): implicated via orthology, IEA based on CG7900 (Dme)
- faah-6 (Amidase domain-containing protein): implicated via orthology, IEA based on CG7900 (Dme)
